GO term: rDNA binding
Species: Bos taurus
Database: Gene Ontology annotations
Description: Binding to a DNA sequence encoding a ribosomal RNA.
Identifier: GO:0000182
Synonyms: ribosomal DNA binding
Parent terms: is a sequence-specific double-stranded DNA binding
Child terms with annotated genes: 5S rDNA binding (2)
Aspect: molecular function
Evidence codes: IEA electronic annotation

Genes annotated directly (3):
- ALKBH2 (alkB homolog 2, alpha-ketoglutarate dependent dioxygenase): enables, IEA
- BNC1 (basonuclin zinc finger protein 1): enables, IEA
- MACROH2A1 (macroH2A.1 histone): enables, IEA

Further genes annotated to more specific terms (2):
- GTF3C2 (general transcription factor IIIC subunit 2)
- MTOR (mechanistic target of rapamycin kinase)
